Set: abnormal cd4-positive, alpha beta t cell number
Species: Mus musculus (genes given as human orthologs)
Database: Harmonizome dataset MPO Gene-Phenotype Associations
Description: anomaly in the number of the subset of T lymphocytes that carry the CD4 marker, recognize intravesicular peptides bound to MHC class-II molecules, and turn on antibody production (Mammalian Phenotype Ontology, MP_0008073)
Link: http://www.informatics.jax.org/searches/Phat.cgi?id=MP:0008073
Set type: phenotype
Association: gene-phenotype associations from phenotyping studies of knockout mice
Measurement: association by various assays depending on phenotype

Genes (261):
HLA-DQA1, IL21, CD74, RASSF2, LIG4, SYK, TESPA1, DIAPH1, IRF1, ACP2, THEMIS, RGS3, UNC93B1, SLC39A3, PEDS1, MAP4K5, IL17C, E2F1, BTK, PTPN22, CCR7, IL4R, ETS1, NR3C1, HLA-A,
DCLRE1C, CTSV, RUVBL2, PDCD1, BACH2, ZNF335, IL13RA1, PITX3, MMP19, LAG3, BHLHE40, FAS, HAX1, NKX2-3, KIAA1549L, HLA-DOA, NOD2, CD84, LEP, ARHGEF6, NR1D2, VTCN1, CADM1, PRKCQ, PRMT3,
IER3, IL15RA, ENTPD7, TCF7, CDKN2A, RFX5, MMP9, TP53BP1, BMF, NFATC2IP, NFE2L2, ITGB2, TNFAIP3, TBX21, MTOR, CD247, PDCD1LG2, TNIP1, B2M, CARD11, DOCK8, NDFIP1, STK17B, NLRP3, NBN,
EBI3, SPI1, CD69, GPR15, TGFB1, HLA-DQB1, IL5RA, ZC3H12D, PLA2G10, PRKDC, PPM1D, LAIR1, IL17A, NPY1R, TNFSF12, PPP5C, IL6ST, CCR6, MIR155, ACSL3, GRAP, ASXL1, BCL11A, CYLD, NFIL3,
RBBP7, PIK3CG, SCARF1, ZBTB7B, IL17RA, IL2RB, MAVS, SGPL1, LCK, RHOH, SPTA1, DCK, SHCBP1, DGKZ, LAT, NUP98, APOE, WDTC1, PLA2G2D, SH2D1A, ITGAD, CYBC1, RASGRP1, PAX1, FOXP3,
RRAS, USP42, POLB, CCR2, MYSM1, ITK, BATF, LEPR, SHARPIN, PNP, NEDD4, NCR1, PBX1, CORO1A, THBS1, AKAP9, GRAP2, SP3, CHI3L1, ZNF175, PTPRC, RNF8, LCP2, CD5, CD3D,
LBR, IL21R, RORC, TOM1L2, PRKCH, IFNGR1, GCLC, SYTL1, KAZN, RPL22, ITGAM, ESR1, RHBDF2, SPNS2, IL7R, ITGAL, NFKB2, GIMAP1-GIMAP5, ACKR4, IL2, DLL1, CBFB, CD3E, ICOS, FBXO7,
ZAP70, JAK3, ADCYAP1, DUSP4, REG3G, CLEC4G, RC3H1, CD274, SETDB1, CDK5RAP2, PIK3C2A, CDK6, ADRM1, WTAP, MPG, BCL6, VAV1, CD8A, TIMMDC1, STAT6, FOXP2, ZBTB1, PTPN13, CCR1, TNFSF15,
SEMA4D, BCL2L11, BLNK, RAG1, SETD1A, AP1G1, ITGB7, CHD2, FOXN1, RUNX1, ANPEP, ITFG2, SIRT2, CD4, GPER1, SIT1, ID3, NCOA3, KDELR1, CIITA, NCKAP1L, CD40LG, CD48, ELK4, ABCG1,
CCL13, TOX, RNASE10, COL10A1, CRTAM, LGALS9B, RAG2, IL10, DEF6, CXCR2, ARID5A, MSI2, ITPKB, TNFRSF21, STK4, TAP1, TMEM127, CD28, RASA3, CCL5, S1PR1, PTPN2, GPR83, HNRNPLL, CXCR4,
CLEC10A, HLA-DMA, DOCK2, NFKBIA, IL9R, HAVCR1, IL13, SETMAR, CD83, ATM, IGHM
